CHiP CHD1-19587682
Mus musculus, Enrichr library ESCAPE

Study: PMID:19587682
Set type: gene sets from embryonic stem cell studies: binding targets, perturbation responses, interactions and screen hits
Resource: http://www.maayanlab.net/ESCAPE/

Genes (843):
1110004F10Rik, 1110020G09RIK, 2010305C02RIK, 2810408A11Rik, 3110009E18Rik, Aaas, Abcb8, Abhd1, Acbd5, Acin1, Acox1, Acp1, Actr3, Aen, Agpat1, Ahcyl2, AI450540, Airim, Ajuba, AK129128, Akap1, Akap3, Akirin2, Akr1b10, Aktip,
Alg11, Alg14, Alg3, Alg8, Alkbh6, Anapc13, Anapc15, Anapc4, Anapc5, Ank3, Ankfy1, Ankle2, Ankrd13a, Ap1g1, Apbb3, Hap1, Aph1a, Apoe, Appl1, Arcn1, Arhgap11a, Arhgef18, Arid3b, Arl14ep, Arl4a,
Arl6, Arl5a, Arl5b, Armcx1, Ash2l, Asph, Asxl2, Pgap2, Atf2, Atp5mc1, Atp5mc2, Atp5mg, Atp6v0a1, Atp6v0d1, Atp6v1a, AW146020, Axin1, Azin1, B4galt3, Bbs2, BC003324, BC019943, BC023882, BC027231, BC028528,
BC029214, BC031781, BC031853, BC038925, BC056474, Bcar3, Bcas3, Bcdin3d, Bcl7b, Bfar, Birc2, Blcap, Bnip3l, Borcs7, Bpnt1, Brd8, Brwd1, Btf3l4, Bud31, C78339, Cacnb1, Capns1, Cbl, Cbll1, Cbx5,
Cbx7, Ccdc127, Ccdc186, Ccdc32, Ccdc47, Ccdc60, Ccdc77, Ccdc90b, Ccdc97, Ccnb1, Ccnb1-ps, Ccnc, Ccng1, Cct8, Cd2bp2, Cdc123, Cdc14a, Cdc25c, Cdc26, Cdc37l1, Cdca3, Cdca8, Cdk12, Cdk16, Cdk19,
Cdk5, Cds2, Cenpa, Cenpc1, Cep120, Cep63, Cep78, Cetn3, Cfl1, Chek2, Chmp3, Chmp7, Cilk1, Ckap2l, Cklf, Clk1, Clptm1, Clpx, Clta, Cnot4, Cnot6, Cnppd1, Cnpy2, Cntf, Coa4,
Coa7, Coq3, Coq7, Cox5a, Coxfa4, Cr1l, Creb3l2, Crebrf, Creld1, Csnk1a1, Cspp1, Cstf3, Ctsl, Cul4b, Cwc25, Cwf19l2, Cyb5a, Cyfip1, Cyp20a1, Czib, D3Ertd751e, Dbt, Dcaf11, Dctpp1, Ddb1,
Ddias, Ddx24, Ddx42, Ddx59, Dgka, Dhps, Dido1, Dmtf1, Dnaaf10, Dnaja2, Dnajc1, Dnajc12, Dpf2, Dpm2, Dus2, Dusp19, Dusp6, E2f3, Ece2, Eef1akmt1, Ei24, Eif1, Eif1a, Eif2ak3, Eif2d,
Eif3j1, Eif3k, Eif4enif1, Eif4g2, Eif5b, Emc4, Emc7, Emp3, Emsy, Ep300, Epha7, Ercc3, Ercc6l, Ergic2, Eri1, Ermardl2, Esrp2, Esyt1, Etfb, Etv1, Fam13b, Fam72a, Fanca, Fancb, Fbxl12,
Fbxo46, Fbxo9, Fdft1, Fdps, Fem1b, Fem1c, Ferry3, Fgd1, Fh1, Fkbp2, Flad1, Fmc1, Fntb, Ftsj1, Ftsj3, Fut2, Fyttd1, G6pc3, Gabpb2, Gadd45a, Gart, Gcdh, Gclm, Gcnt2, Gcsh,
Gen1, Git2, Gjb3, Gla, Glg1, Glmp, Glyctk, Gm2a, Gm5879, Gm6563, Gna12, Gnb2, Golph3l, Gorab, Gosr2, Gpbp1l1, Gphr, Gpr108, Gpr19, Gprasp1, Gpx7, Grcc10, Grhpr, Gspt1, Gsta4,
Gtf2a1, Gtf2f1, Gtf3c6, Gtpbp10, Gzf1, H1f2, H2bc13, H2bc18, H2bc27, H2bc4, H3c10, H3c11, H3c14, H3c15, H3c2, H3c6, H4c1, H4c9, Harbi1, Hax1, Hdhd2, Hes1, Hexim1, Hif1an, Hint1,
Hint3, Hirip3, Hmg20a, Hmgcr, Hmgn5, Hnrnpa1, Hnrnpc, Hnrnpl, Hnrnpul1, Homer1, Hook1, Hsd17b11, Hsd17b12, Hsd17b7, Hspa13, Hspa4, Huwe1, Iars2, Idi1, Ier2, Ifi27, Ifitm2, Ift46, Ift80, Igf2bp3,
Immp1l, Impa2, Incenp, Ing1, Rif1, Insl6, Ints10, Ints3, Ipo13, Irf2bp1, Irf9, Iscu, Itm2b, Kcmf1, Kdm6b, Kif20a, Kif5b, Klf1, Klf7, Klhdc10, Klhdc9, Klhl20, Klhl28, Kmt5a, Kntc1, Kpna2,
Kpna3, Kpna4, Krcc1, Las1l, Lats2, Lck, Dld, Ldlr, LENG4, Lig3, Lipt1, LOC100041230, LOC100041725, LOC100041766, LOC100044213, LOC100044230, LOC100044374, LOC100044706, LOC100046298, LOC100047634, LOC100047731, LOC100048278, LOC231869, LOC667005, LOC674488,
Lrpap1, Lrrc27, Lrrc28, Lrrc34, Lsg1, Lsm12, Lsm4, Ltbp4, Luzp1, Magohb, Magt1, Map2k5, Map3k12, Map4k1, Map4k4, Map7d1, Marf1, Mars2, Mavs, Mbd3, Mbd3l1, Mbnl2, Mbtps1, Mcat, Med1,
Med18, Med6, Metap1, Mettl14, Mgrn1, Mif, Mif4gd, Mmachc, Mmut, Mob4, Mon2, Mphosph8, Mpst, Mrpl1, Mrpl24, Mrpl27, Mrpl36, Mrpl49, Mrpl50, Mrpl52, Mrps18b, Mrps21, Mrps33, Msh6, Msmo1,
Msrb1, Mtf2, Mtg2, Mtmr3, Mus81, Mutyh, Mybl1, Mybl2, Myl4, Mynn, Naa15, Naa50, Nap1l4, Nasp, Ncaph2, Ndc1, Nde1, Ndel1, Drg1, Ndufa12, Ndufa5, Ndufa9, Ndufb3, Ndufb8, Ndufc1,
Ndufs6, Ndufs8, Ndufv3, Nectin4, Nek7, Nemf, Nf2, Nfatc2ip, Nfatc3, Nfatc4, Ngdn, Nhp2, Nif3l1, Nipa2, Nol10, Nop10, Nop58, Nosip, Npepps, Nsmce3, Nsun4, Nsun6, Nub1, Nup54, Nup85,
Nupr1, Nxt1, Odad1, Ofd1, Ogg1, Ogt, Opa3, Opn3, Nrp, Orc2, Oscp1, Ostc, Otud7b, Pabpc1, Paip2b, Pan2, Park7, Parn, Pcgf2, Pcna, Pdcd2, Pdia4, Peak1, Pex3, Pex39,
Pfdn1, Phaf1, Phb1, Phc1, Phf12, Phf20, Pif1, Pigm, Pih1d1, Plekho2, Plin3, Pml, Pno1, Pnrc1, Pogz, Poldip3, Pole2, Poln, Rpa2, Polr2k, Polr3k, Pop4, Pot1a, Pou2f1, Ppil3,
Ppm1g, Ppp1ca, Ppp1cb, Ppp1r10, Ppp1r12b, Ppp1r15b, Ppp1r21, Ppp2r1a, Ppp2r5a, Prdx1, Prelid3b, Prkci, Prpf3, Prpf31, Prpf38b, Prpf4b, Prr14, Prrc2a, Prrg2, Prss8, Psen1, Psma1, Psma6, Psmb3, Psmb7,
Psmc5, Psmd5, Psme4, Pspc1, Ptbp1, Ptcd3, Ptpn21, Ptrh2, Pum3, Pus10, Pus3, Pym1, Qtrt2, R3hdm1, Rab4b, Rab6a, Rad21, Rad51ap1, Ralgps2, Raly, Rangrf, Rap2a, Rbm3, Rbmx, Rfesd,
Rfx1, Riok2, Rmnd1, Rnaseh1, Rnf146, Rnf181, Rnf4, Rnf5, Rnpc3, RP23, Rpap1, Rpe, Rpgrip1, Rpl10, Rpl10-ps2, Rpl19, Rpl21, Rpl23, Rpl27a, Rpl3, Rpl31, Rpl32, Rpl34, Rpl37, Rpl4,
Rpl7, Rplp1, RPO1, Rps12, Rps17, Rps26, Rps27a, Rps27a-ps2, Rps3, Rps7, Rps9, Rpusd2, Rpusd4, Rras2, Rrm2, Rrs1, Rsrc2, Rttn, Rubcn, Sart3, Scd2, Sclt1, Sec23a, Sec24c, Selenoh,
Sephs1, Serbp1, Serpini1, Sfi1, SFRS10, Sfxn4, Sgk1, Spp1, Sh3bp4, Sh3bp5l, SIP1, Skp2, Slc10a3, Slc12a6, Slc25a25, Slc25a39, Slc25a40, Slc2a3, Slc38a10, Slc3a2, Slc44a1, Slc67a2, Slc7a7, Slc9b1, Slx4ip,
Smndc1, Smug1, Smyd1, Snap23, Snrnp35, Snrpa, Snrpd2, Snrpd3, Snx11, Snx4, Sox2, Spag7, Spcs3, Spink10, Spty2d1, Srebf2, Srgap2, Srrt, St6galnac2, Stard3nl, Stard4, Stat1, Stip1, Stk40, Stoml1,
Strip1, Sugt1, Sumo2, Suv39h2, Syngr1, Taf12, Taf13, Taf6, Tagap1, Tarbp2, Tbc1d10c, Tbce, Tbl1xr1, Tbl2, Tbrg1, Tceal8, Tceal9, Tcf4, Tdrd3, Tecr, Tesk2, Tfg, Tfpt, Tgif1, Thap7,
Tial1, Timeless, Timm23, Timm8b, Timm9, Tjap1, Tkfc, Tle1, Tle4, Tm9sf2, Tmed1, Tmed10, Tmed9, Tmem106a, Tmem106b, Tmem126b, Tmem135, Tmem160, Tmem161b, Tmem177, Tmem183a, Tmem19, Tmem209, Tmem242, Tmem33,
Tmem45a, Tmem69, Tmsb4x, Tnks, Tnrc6b, Toe1, Tomm7, Tor1aip2, Tpk1, Tpp1, Traf7, Trappc1, Trappc13, Trappc2b, Trappc3, Trim13, Trim24, Trim27, Trim28, Trim37, Trmo, Trmt10a, Trnt1, Tsc22d1, Tsen34,
Tspan31, Tspo, Ttc23, Ttc27, Tubb5, Txndc12, Txndc9, Txnip, Tyw1, Ubald2, Ube2b, Ube2d2a, Ube2s, Ube2t, Ube2v1, Uchl1, Ufc1, Uqcrfs1, Uqcrh, Usp1, Usp16, Usp5, Usp53, Utf1, Vamp1,
Vamp3, Vamp4, Vasp, Vbp1, Vdac3, Vkorc1l1, Vps26c, Vps28, Wasf2, Wbp11, Wdr1, Wdr13, Wdr19, Wdr4, Wdr53, Wdr55, Wipf2, Xab2, Xpnpep1, Xpo4, Rad51, Xrcc5, Yars2, Yipf5, Ythdf2,
Ywhag, Zbed3, Zbtb14, Zbtb24, Zbtb37, Zbtb41, Zbtb45, Zc2hc1a, Zc3h13, Zdhhc12, Zdhhc5, Zfand2b, Zfp106, Zfp110, Zfp13, Zfp143, Zfp219, Zfp239, Zfp27, Zfp273, Zfp286, Zfp35, Zfp408, Zfp60, Zfp64,
Zfp672, Zfp689, Zfp760, Zfp788, Zfp819, Zfp871, Zfp91, Zfp94, Zfp946, Zkscan14, Zkscan5, Znrf2, Zranb2, Zscan10, Zswim3, Zwilch, Zwint
